ubiquitin-protein transferase activity (GO:0004842)
Saccharomyces cerevisiae, YeastEnrichr library GO Molecular Function 2018

Set type: genes annotated to a Gene Ontology molecular function

Genes (88):
SSL1 HRT1 SAF1 CDC4 HRT3 CDC53 RSP5 UBC7 PEX2 ELA1 CDC16 HEL2 PEX4 NOT3 CUL3 SLX8 PSH1 TUL1 APC11 RKR1 CDC23 PEP5 ASI1 UBC13 UBR1
ASR1 ASI3 RAD16 AMN1 GRR1 DOC1 SKP2 PFU1 PEX12 UFO1 DAS1 SSM4 ITT1 UBC6 CDC34 APC5 CDC27 MMS2 UFD4 APC1 HRD1 APC2 NSE1 MOT2 UBR2
NOT5 APC9 SLX5 UBC4 CDC26 RAD7 RAD18 RTT101 TOM1 UBC5 IRC20 UCC1 UBC12 SNT2 FYV10 RMD5 MDM30 SKP1 PIB1 YDR131C UBC8 ELC1 UBC1 HRD3 DMA2
RAD6 SAN1 HUL4 APC4 BRE1 HEL1 CDC36 HUL5 UBC11 DMA1 PRP19 DIA2 PEX10
